Unclassified monooxygenases (MOOX-U)
Drosophila melanogaster, FlyBase gene groups

Identifier: FBgg0001043
Parent terms: subgroup of Monooxygenases (MOOX)

Members (8):
CG11162, CG1998, Coq6, Coq7, Fa2h, Ho, Miox, nero
